Organism: Mus musculus
Source: miEAA, miRTarBase mature

microRNAs (3):
mmu-miR-1949 mmu-miR-669f-3p mmu-miR-26a-5p

microRNA set: Nol4
